ESR1/ERBB Positive Luminal Breast Cancer
Homo sapiens, Enrichr library Elsevier Pathway Collection

Set type: genes taking part in a curated pathway
Resource: http://www.transgene.ru/disease-pathways/

Genes (93):
AKT1, APAF1, AREG, BAD, BARD1, BAX, BCL2, BCL2L1, BRCA1, BRCA2, BRIP1, CASP3, CASP9, CREB1, CREBBP, CTNNB1, CYCS, E2F1, EGF, EGFR, EP300, ERBB2, ERBB3, ERBB4, ESR1,
FLT1, FLT4, FOS, FOXO1, FOXO3, GRB2, GSK3B, HBEGF, IGF1, IGF1R, IGF2, INS, IRS1, JAK1, JAK2, JUN, KAT2B, KDR, LEF1, MAP2K1, MAP2K2, MAP2K3, MAP2K4, MAP3K5, MAPK1,
MAPK10, MAPK3, MAPK8, MAPK9, MDM2, MLH1, MRE11, MSH2, MSH3, MSH6, MTOR, MYC, MYSM1, NBN, NCOA1, NCOA3, NRG1, PALB2, PARP1, PARP2, PDPK1, PGR, PIK3CA, PIK3R1, PRKCA,
PTEN, RAD50, RAD51, RAF1, SHC1, SIRT1, SOS1, SP1, SP3, SRC, STAT3, STAT5A, TCF7, TGFA, TP53, VEGFA, VEGFC, VEGFD
